GO0010821 regulation of mitochondrion organization
Homo sapiens, miEAA, miRWalk GO mature

microRNAs (8):
- hsa-miR-505-3p
- hsa-miR-25-3p
- hsa-miR-615-3p
- hsa-miR-155-5p
- hsa-miR-320b
- hsa-miR-32-5p
- hsa-miR-1-3p
- hsa-miR-484
